Organism: Homo sapiens
Source: DISEASES (Jensen lab), knowledge channel; confidence from 1 to 5

Genes annotated directly (1):
- SEPTIN9 (septin 9): confidence 5, MedlinePlus

Term: ICD10:G54
